Organism: Homo sapiens
Source: miEAA, NPInter precursor

microRNAs (1):
- hsa-mir-24-1

microRNA set: TRAM2-AS1
